Disease: lateral sclerosis
Species: Homo sapiens
Database: GenCC gene-disease validity submissions
Identifier: MONDO:0018155

Genes (1):
- SPG7 (SPG7 matrix AAA peptidase subunit, paraplegin): supportive (autosomal dominant, Orphanet) PMID:27123479
